MTOR
Homo sapiens, Harmonizome dataset Kinase Library Serine Threonine Kinome Atlas

mechanistic target of rapamycin (serine/threonine kinase). The protein encoded by this gene belongs to a family of phosphatidylinositol kinase-related kinases. These kinases mediate cellular responses to stresses such as DNA damage and nutrient deprivation. This protein acts as the target for the cell-cycle arrest and immunosuppressive effects of the FKBP12-rapamycin complex. The ANGPTL7 gene is located in an intron of this gene. [provided by RefSeq, Sep 2008] (NCBI Entrez Gene Database, 2475)

Set type: kinase
Association: substrate-kinase associations from high-thorughput phosphoproteomics data
Measurement: protein phosphorylation by PSPA

Genes (100):
ZNF696, MAP7D2, RTN3, PKP4, SUV39H1, CHAMP1, CTR9, AKAP12, USP24, ZCCHC8, TUT7, TBX18, PPP1R10, PERM1, GLIS2, RPS6KA4, METTL2B, TNS1, FBXW7, ASCC2, TNFRSF4, PDE3B, ARHGEF19, RBMX, BBC3,
PRKAG2, CDC42BPA, TBC1D9, HSPA12B, ANO2, KLHDC7B, ADD2, ADD1, PRR14L, BANP, YIPF1, ANKRD13D, FOXK2, NFATC3, SLX4, PTPRU, CCDC187, MBD1, PAK6, UNK, BRSK1, FLJ22184, RSRP1, CDK5R2, ACAP1,
DLGAP4, RELB, FBXO46, DIAPH1, FAM193B, ZNF629, DCLK2, MPLKIP, UHRF1, CDT1, CEBPE, CDCA7, MAP7, FGA, CAMKK1, OBSCN, PPP1R13L, SRCIN1, RBBP8NL, HNRNPA3, GSTA1, GSTA2, GSTA3, NCKAP5L, RBMXL1,
ANKLE2, CIRBP, PSD4, SEC16A, CCDC86, DGKQ, SSH1, GEN1, MYLK, SCAP, WIZ, NOLC1, JMY, METTL2A, ARHGAP22, NSD1, HDLBP, LSR, BAG6, DDX1, CTNND2, CASC3, RPRD1B, SOBP, API5
